# RXRG (retinoid X receptor gamma)

Organism: Homo sapiens
Source: ChEA3 tissue library, fibroblast
Content: genes co-expressed with the factor in samples of this tissue

Co-expressed genes (300):
MYMK, CACNG1, CHRND, CELA3A, KLHL41, SMYD1, CHRNG, HJV, IGSF22, ACTN2, RP1-302G2.5, FNDC5, MYL11, ARPP21, ASH2LP1, CHRNA1, ADGRA1, CKM, RP5-831C21.1, LDC1P, MYL4, C1orf105, DUSP13B, PRKAG3, CDH15,
MYBPH, LRRC30, DBH, PRR32, UNC45B, KREMEN2, TNNI1, KLK4, DES, NEB, KLHL40, STAC3, TMEM72, KRTAP16-1, IGKV1D-22, HRC, PADI2, OR2T10, SHD, MYH8, TNNT2, TNNT3, IGKV2-23, MYBPC2, LRRC14B,
TAS1R1, TRIM51G, TNNC1, RP11-799D4.1, RP11-197O8.1, PITX3, STYXL2, SYNPO2L, VGLL2, ACTC1, CAV3, PTPN5, SOX8, RYR1, CACNA1S, UTS2R, KRT40, RETNLB, IGLV1-44, ADGRG5, F13A1, IGHV1OR15-1, RP11-294C11.4, RPL7P3, KCNQ4,
PRRT4, IGKV2D-24, IL21R, IL6RP1, DOK7, RBFOX1, IGKV2D-23, MYH3, TNNT1, TNNC2, SMPX, RNF126P1, ASB2, KRT8P27, RASSF4, TSPAN33, IGKV1-22, OTOF, ITGA7, FOXO6, ABLIM2, AMPD1, CHRNB1, MAPK15, CHRM4,
RAPSN, NPNT, TRIM75, DOCK9, MYOM3, ALPK3, HEYL, CLLU1-AS1, COX6A2, MUSK, ZNF705G, APOBEC2, RP11-70K10.2, MYOG, KCNQ1, TTN, ATP2A1, TRPC5OS, WNT10A, MSTN, PGBD5, SLC8A3, KLHL31, SEMA3G, SGCA,
KRT17P4, SLC12A7, SCN5A, IL34, CASQ2, RP11-432M8.12, KRT8P2, SLC39A12, RP11-767C4.1, RP11-432M8.18, FSHB, RP11-234B24.5, RTN2, PRAMEF8, CTD-2014N11.3, C1DP3, BRWD1P1, RP3-323B6.1, DPP3P2, RPS2P6, RP4-792G4.3, NPM1P28, RP11-5O23.1, NUS1P2, NRBF2P2,
RP13-926M18.1, NUS1P3, PALMD, POU1F1, CHAD, PRELID3BP10, LBX1, HHATL, FITM1, RP11-260A9.1, HMGN2P10, CORO7-PAM16, RPL18AP8, RPS15AP5, GNAT1, USP12PY, AC007283.4, TRMT112P5, CFL1P4, CBX1P3, SLC25A14P1, MEGF10, NES, RP11-603B24.1, HS6ST1P1,
KRTAP3-2, RP11-555H23.1, PROS2P, JAG2, PCDH20, BIN1, SETP4, SPRR2G, FAF2P1, RSL24D1P1, RP11-46I8.4, CLEC2L, PRR15L, SLC44A2, SLC6A17, TRHR, DNAJB1P1, EGLN1P1, ADGRG1, RP11-299H22.3, NKX2-2, RAB15, RP4-785G19.2, RP11-480O10.2, RP11-444J21.2,
TMEM38A, SRPK3, LDB3, SCT, NCAM1, KCNN3, RP11-641C17.3, HES6, AC073150.6, BEST3, GPRASP3P1, TPPP3, BTNL3, GJA4, RPL7P34, CPLX2, KCNG2, HNRNPA1P46, MYOD1, KRT18P46, FGR, P2RX6, KRTAP9-4, FAM47DP, HSPA8P20,
ATP5PBP2, CEACAM16, RPL13AP2, SPINK6, AGR2, CH507-42P11.8, SDHCP2, DLL1, KRTAP9-1, PTBP1P, FBXO10, CGB2, ACTL6B, MAP3K7CL, RPS7P4, SEPTIN4, GATM, TMT1B, MYH2, ABCB10P3, RPL7AP73, CTBP2P6, HTRA3, PPFIA4, RP11-3L10.3,
MYCL, SBK2, LYPD8, RP11-160C18.2, KRTAP3-3, PBXIP1, SNTB1, HNRNPA1P66, TRABD2B, RP11-507K13.4, SETD7, CR392000.1, LRRC3B, MEF2D, TCHH, ABC9-43961700F1.1, SCN4A, OR10AC1, DYSF, RPL12P43, EIF4A2P2, RP11-490G8.1, RP11-674I16.2, CASZ1, RP11-286H14.4,
GGTLC3, RPL36P2, MKRN4P, GYS1, GATA3, NF1P12, VDAC3P1, PDLIM3, SNRPGP10, Z83313.1, TSPYL6, RP1-22N22.1, LRIT1, RP11-486E2.1, PRUNE2, B4GALNT3, KCNJ12, GFRA2, JAKMIP1, HMGA1P7, RP11-39C10.1, SEMA6B, GRAMD4P8, TMEM179, CTD-2013N17.1
